Organism: Homo sapiens
Source: ChEA3 tissue library, innate immunity
Content: genes co-expressed with the factor in samples of this tissue

Co-expressed genes (300):
SAXO1 ITPKC OSR2 ANGPTL4 CYP7B1 OXTR LRRC32 KISS1R RHCG PGM5 WNT1 NOD1 FFAR3 GATA6 RND1 BLACE DNAAF1 IL10 IL27 HOXD10 HOXD13 FOXF1 TNFSF9 PTX3 ETV7
SSTR2 APOL2 GNRH2 ISG20 SOCS1 GPR42 PXT1 NECTIN2 SLAMF1 ZAN IL1RN RP5-892F13.2 SPSB1 HIGD2B PRR5 HOXD9 ACOX3 GFPT2 FRMD6 ACOD1 AMOTL2 CD40 SHFL SLC25A28 SYDE1
FAM177A1 SPATA31E1 BMP2 LHX2 PANX1 APOL1 C11orf96 GPR132 IL7 PML CEBPD ARID5A PTGIR EFNA1 IL15RA EXT1 RTP4 MRPS24 BATF2 NIPAL4 CTHRC1 ERFE N4BP2L1 LIMS2 RAMP3
RP11-726G1.1 TPBG FJX1 DHX58 HAPLN3 CLCF1 KRTAP21-1 GJA9 CCL5 TMEM63B FAM186B SLAMF7 CCDC71L EPO ADA IL15 NKX3-1 DIRC3 PHF11 CDCA4 ADIRF C1orf21 RNF19B TSLP CGAS
ADRB2 RP11-210H10__A.1 ISG15 FSTL3 GBP1P1 CA13 GATA5 CSAG1 DUSP2 TRIP10 ATP10A STAT5A CTNNBL1 ZNRF1 CDC42EP4 RDH14 CDC42EP2 GGCT ADPRS GPRC5A ADAD2 TMPRSS13 CKB IGFBP4 RP11-1053O12.1
RIGI STARD5 IFI35 TMEM217 RIPK1 TRADD TRAF3IP2 RPL36P2 PRPF3 GTF2B BCL3 BCL2A1 SYTL3 RNF122 EHD1 SNCG CFAP99 TRAF1 STRIP2 PDGFRL S100A3 HES4 TGM7 TNN TMEM106A
SOCS2 ICAM1 NOCT STAT4 STX5 LCN6 GBP2 PRODH2 CFHR3 CCL4L2 BLZF1 ARL5B OGFR CAPSL COL5A3 CIMAP2 C1QL2 SLCO3A1 MAMLD1 BATF3 ANO7L1 RBCK1 DYRK3 VEGFC NCOA7
CR1L VPS9D1 IFI44 SNAI1 SYTL4 TP53INP2 HERC6 TCF7L1 FPGS ATF7IP2 MMAA RELA TM4SF4 HESX1 RAD9A PTGES3P1 CCDC9 OR7E101P RP11-705C15.2 MEFV TEAD4 MGAM ABTB2 ZBTB42 BLVRA
PTPN1 CCNJ HAS1 BATF TFPI2 HOXC9 NEURL3 SAMD4A TNFAIP1 GGN TNFAIP8 CSAG3 PALS1 FXYD6 DYNLT1 ITIH4 PRDM8 GCGR RP11-234B24.6 SSUH2 GCKR RHOU CXCL11 RBM17 THAP3
OASL TCP10L2 ZNRF2 ZC3HAV1 KRTCAP3 TENT2 MASTL SPINDOC TDRD7 GRB10 DNAJB6 RBM7 FSD1L MICALL1 C2orf76 KRT8P31 MOV10 RIPOR3 TNIP1 TICAM1 SMIM3 GCH1 CNP PARP12 C2CD4B
SMAD7 ANTXR2 BAMBI RP11-574K11.31 PCED1A TNIP3 CCL4 HCG4P11 BAG1 EZH2 FCAMR HOXD4 ZHX2 CTD-2521M24.13 CYRIA RPL6P9 CDKN2B FAM43A GCNT4 RPLP0P2 DLL4 HOXB9 AC010492.5 TSPAN33 ZNF277
TNFAIP2 TEX30 PRSS23 ANKLE2 DCLK3 THAP2 NANS KRT8P42 STIMATE-MUSTN1 RP11-12A2.1 TJP2 ELK1 CHMP4B HLA-F LACTB SOCS3 MFHAS1 C11orf91 ARMCX1 SPHK1 HOXD8 MAD2L2 TICAM2 HLA-K CCRL2

Transcription factor: HOXD11 (homeobox D11)
